# increased compensatory renal growth

Organism: Mus musculus
Source: Mouse Genome Informatics, Mammalian Phenotype annotations of single-gene genotypes

increased additional growth of a kidney upon removal of the other kidney through surgery or disease

Genes whose perturbation gives this phenotype (2):
- Gdnf (glial cell line derived neurotrophic factor): Gdnf<tm1Lmgd>/Gdnf<+> PMID:20943767
- Bcl2 (B cell leukemia/lymphoma 2): Bcl2<tm1Sjk>/Bcl2<tm1Sjk> PMID:8760259

Identifier: MP:0002955
Parent terms: is a abnormal kidney size
